# HMOX1

Organism: Homo sapiens
Source: miEAA, NPInter mature

microRNAs (16):
- hsa-miR-1180-3p
- hsa-miR-1205
- hsa-miR-1266-5p
- hsa-miR-139-3p
- hsa-miR-22-3p
- hsa-miR-3119
- hsa-miR-3127-5p
- hsa-miR-3140-3p
- hsa-miR-3155a
- hsa-miR-3158-3p
- hsa-miR-484
- hsa-miR-505-3p
- hsa-miR-510-5p
- hsa-miR-624-3p
- hsa-miR-760
- hsa-miR-873-5p
